Organism: Gallus gallus
Source: Gene Ontology annotations
Aspect: molecular function
Evidence codes: IEA electronic annotation

Genes annotated directly (1):
- TRPV1: enables, IEA

Further genes annotated to more specific terms (1):
TRPA1

GO term: temperature-gated ion channel activity
Enables the transmembrane transfer of an ion by a channel that opens in response to a temperature stimulus (e.g. exposure to a temperature range different than the optimal temperature for that organism).
Identifier: GO:0097603
Synonyms: temperature gated ion channel activity; temperature-activated ion channel activity; temperature-dependent ion channel activity
Parent terms: is a monoatomic ion channel activity; is a gated channel activity
Child terms with annotated genes: temperature-gated cation channel activity (1)
